Organism: Homo sapiens
Source: Harmonizome dataset DISEASES Text-mining Gene-Disease Association Evidence Scores 2025 (part 2 of 2)
Set type: disease
Association: gene-disease associations from automated text-mining of biomedical literature
Measurement: association by text-mining

Genes, continued:
MLST8, TRIM8, NEB, MUC2, CFHR2, TFF3, SLC12A4, CAMK2A, ADAMTS16, LTBP3, LMNB2, ECHS1, GYPC, MYH10, SRD5A2, GNAO1, KCNJ4, BACE2, TMPRSS6, PTGES3, RB1, TRPM5, ANK3, SOX18, TRIM33,
AKAP5, GFRAL, NNT, NEXN, NRIP1, HDAC7, ALDH1A2, TPCN2, DYRK1A, PTPRD, SEMA3B, ARHGEF25, TRDN, TNXB, DACT1, IL10RA, CBL, HLA-DPA1, MEF2D, KLF14, MAX, ELOVL6, LIN28A, TRAT1, TGFBI,
SLC16A9, KCNN1, DLL3, CLEC11A, GNPDA2, VNN1, ESCO1, CBR1, DDR1, CCL14, CCL23, MITF, RARS1, NPC1, METTL14, RAB27A, UBTF, DVL1, INSL3, PDZK1, PAK1, EEF2K, ESCO2, IL24, HCLS1,
ACAD10, CAMK1D, ZBTB16, POU2F3, HLA-DRB5, TBX18, GP2, RAP1B, PHC3, ARF6, SMIM20, XPO1, TERF1, BLK, NCR3, EGR2, LDHC, CCN5, F2RL3, PPAN-P2RY11, IRX3, PAF1, BCL2A1, TAAR1, GPR119,
WNT7A, BAMBI, EHHADH, SIK1, NR1H2, BBS7, GRK1, ULK3, TFAP2B, RAD51, GLIS3, PIGR, IL25, HSPB7, CD82, SSTR5, PPP1CC, SLC14A2, GALNT2, GOSR2, IFNGR1, LGALS9C, TPI1, DKK2, SYCP3,
TNFSF15, FGD4, UQCRC2, GPR39, TYMP, DNAJB11, IKBKE, JCAD, HJV, GRK6, PRSS57, SLC16A4, RAB4A, ELOVL5, SMPD3, CA5A, OXGR1, SLC25A20, CYP8B1, LATS1, BCAR1, NEIL2, NLRP6, CRAT, TYROBP,
WNT3, LMX1B, KCNS3, LGALS9B, NCOA1, SCN1A, BRD2, TKT, PRDX6, FOLR2, UQCRFS1, ACSL5, CSN1S1, CALM1, TP63, KCMF1, MAML3, DNAJB9, SGCD, B3GALNT1, BIRC3, TNFSF14, FOXA1, FOLR1, CLDN3,
WNT9B, ZC3HC1, PRSS1, SKP2, CCNE1, PTGER2, SVEP1, DAO, ALKBH5, KIF5B, PRKCSH, MT2A, CITED2, SEC16B, CBLN2, SLC8B1, ATP5PO, HNRNPC, VCP, COQ2, ATF2, ABCC5, HNRNPA2B1, HNMT, HMCES,
DNM2, CXCL14, PBRM1, RENBP, CD3E, HLA-DRA, SLCO4A1, KCNA1, CACNA2D1, SRSF2, FCER1G, SLC7A8, RNASE2, CD300C, BBS4, PLN, ARID1A, ITGA6, YWHAQ, SLC7A9, TUBB, NEUROD1, MAP3K1, PSENEN, PLVAP,
BCKDHA, HLA-F, SPR, PMF1-BGLAP, ELOVL3, COL6A2, CCL26, TPH2, ZYX, CNOT11, SLC18A3, ZNF423, MRAS, MMP15, ROBO2, SLC16A10, HTRA2, NANP, KIR3DL2, MC5R, SCN8A, NAT2, CRCP, CA5B, TEAD1,
CYSLTR1, KCNK4, GDF5, SLC25A1, MARCKS, CASP4, TIPARP, NPHP1, FMOD, BUD13, JUP, SUCO, HSPE1, NINJ2, TMPRSS11D, LIPF, CLEC3B, BHLHE41, RNASE3, SCAP, MTNR1A, CALM2, PPP3CB, PSG5, NISCH,
ESPN, RACK1, ARR3, IL10RB, PLA2G1B, CYBRD1, C1QB, HECTD4, GJB2, SCG2, TMEM43, SLC45A2, GLI2, EMCN, GOT1, GRB10, TRIM25, NAPEPLD, POLG, FLOT1, FDPS, IRF9, YTHDF1, STX1A, HK1,
TXNL4B, SLC5A3, AKAP13, RAG2, ARHGAP24, YTHDF2, SLC10A2, NTRK3, HIF1AN, PDE8B, ADTRP, OCA2, KCNK10, BBS10, GPNMB, NDUFB8, PEG3, ZAP70, TKTL2, PMAIP1, GTPBP4, ADAMTS2, KDM3A, SLC39A14, CEP290,
RPL19, CENPA, FKBP4, TOP2B, PGD, CYP51A1, HBG2, ACSS1, ACTN1, SHMT1, RXFP2, RUNX3, MRTFB, NRL, SYN2, TST, SLC34A2, MST1R, HLA-DPB1, CILP, BCL11A, PRXL2A, PRKAR2B, RARB, DR1,
GSDMA, TLR10, SRI, PYCR1, SLC17A6, FXN, CHAD, TOLLIP, ADAR, LPP, ITGB1BP2, COMMD5, MMP24, PAAF1, CFHR4, ZNF652, VAV3, FOXP1, STAB2, IGFBP6, IL17RC, LMF1, H1-1, CNTN3, MMP16,
TRIM72, IL4I1, PPP1R15A, IFIT3, NAAA, SLC18A1, MAP2, CHKA, CPE, IL34, KMT2A, CSMD1, RNH1, LRRC8A, TOP2A, BMP5, ZFAT, OSBP, EHD3, CCKAR, DSC3, AKTIP, TCN2, TKTL1, NOSTRIN,
DEFA1B, NNMT, IRAK3, HAAO, CHRNA3, DAPK1, CERS6, GPAM, ASCL2, EFNA1, SH3PXD2A, CYREN, UBC, PPRC1, WTAP, NEFH, INHBB, BTRC, MCHR1, FETUB, EDA, HTR3A, IL38, GPRC6A, IFT172,
RASD1, CEACAM1, ITGA9, SERPINB1, STRA6, GRB14, SLC24A3, WAS, CPS1, CAB39, CERS2, MYLIP, FOXO6, PRLR, PLIN5, TKFC, APC, SDHAF3, MAP2K6, KCNMB4, GRIA2, LRG1, PGRMC1, EEF1A1, LRBA,
STMN1, NRP2, FHL1, SNRPN, APOC4, PRKDC, ENDOG, IL2RG, PIGA, CDH11, ETS2, UGCG, KCNE5, CA14, CLEC1B, ATRX, NLRP7, PRDX4, SLC35F3, PEBP1, NT5C, PI15, PPID, EMP1, KCNK6,
GRM1, EPHB2, AKAP6, KLF10, EFNB1, KRIT1, ELMO1, FECH, DCX, ERCC2, CA13, NQO2, STAC, FAM13A, FAT1, NEIL1, TTC21B, HOPX, P2RY13, ERCC1, GUCA2A, CSNK2A2, LGALS2, SEMA6A, PTMA,
JAZF1, TAS1R2, DPP6, SLC38A3, VPS51, CCL25, TOP1MT, BTNL2, RAP1A, PITRM1, DDOST, GPI, AKT1S1, SPTA1, CTNND1, PHEX, TCHH, CTRC, TNFRSF21, ADAM9, MIA3, IRX6, ARAP1, TAB1, KLF9,
FRS2, CHRM1, PDE10A, ESRRB, PNP, BDH1, CYP7B1, PRG2, BBS9, TFE3, NLN, RBFOX1, ADAMTS8, CBR3, PTPRN2, SEPTIN6, SCN11A, DEFB4B, FYCO1, ADH7, IFNL2, CCL15, ST8SIA2, LTBP4, AWAT1,
TNFRSF11A, PLEKHG1, DNMT3L, PPOX, ADAM19, TPM2, CLTC, AOPEP, DLX3, ALKBH1, IL5RA, FGD5, RBMS1, VDAC2, HPSE, IGBP1, UTS2B, NRGN, CUL1, GDF9, ERCC6, LPO, SCN2A, TACR2, SLC8A3,
TP53INP1, PAX7, WFS1, SCN2B, KCNQ3, SYNGAP1, TLCD3B, KLHL2, JAM3, IFITM1, ABCC3, CD79B, ARAF, TSPY1, BCL3, NID2, INSM1, LPAR2, FLG2, SLCO1C1, ATG4B, CSNK1E, SRSF6, GDF1, FKBPL,
ATP2A1, SOCS2, ARFIP2, APOBEC3C, PDSS2, FCAR, NCSTN, CUL2, LECT2, SUOX, BOK, AURKA, IL13RA1, SHB, SIX1, TTPA, NOSIP, SYN3, LONP1, PAX3, C2, BMP15, RHCE, SCN1B, CCDC6,
TJP3, SCN4A, THRA, FHL2, TUB, USF2, COX5A, CGB7, IL23A, UTRN, COL15A1, METRN, AHSP, CD6, DEPTOR, CD70, C4BPA, PROKR1, SOS2, LTBR, ATP2A3, LGR5, RTN4R, MFAP4, SLC46A1,
RAB34, AQP8, TGM1, CDR2, CYP26A1, HPN, PTPN2, GIT2, IFI27, BBC3, VASH1, SLC41A3, KIRREL1, VSNL1, CLIC1, IL36RN, NELL1, CLDN19, ADCY9, ALPK3, TRAF2, HES5, LTC4S, FRK, H1-0,
NFKBIZ, STAB1, DUSP6, SLC28A3, FLG, HAO1, ERO1A, MTCH2, SORBS2, NPFFR2, IKZF1, PLK4, HBS1L, AMOT, RCVRN, XRCC1, WIF1, SQLE, FBXW7, OAS3, CREB3L3, ATP2B2, SFTPA1, ITSN1, LPAR4,
BAK1, ACSL6, ELOVL2, SGPL1, RSAD2, GYS1, MMP25, HRH3, COQ8B, OAS2, CHRD, PRDM6, MTPN, SLC29A2, ITSN2, TNNI3K, BANF1, MAFB, CA7, LDB3, ALDOA, SLC38A5, SCD5, SLIT1, CNDP2,
BAAT, TIMD4, EMD, CSF2RB, GGT5, MLX, SLC23A2, SCTR, AGL, EED, OGDH, CSF3R, NAT8, FZD4, IFI16, XCL1, GINS2, GLRX2, BAD, BBS5, SLAMF7, ALDH1A1, OR6Y1, SUV39H1, MYH7B,
ANXA3, RHOG, PHB2, L1CAM, ITGB5, BMPER, RHOC, A1BG, PDC, ACAA1, EYA1, HIPK3, C9orf72, SQOR, ACTN3, DHX15, FDX1, SRD5A1, SETD1A, CD226, DNM1, COX7A1, SERPINA10, SPOCK2, FPGT-TNNI3K,
DAG1, PSMB9, IL26, ATOX1, TRAF1, SLC5A10, CASP5, RTN4, FGL2, ADGRE1, NDRG1, HPR, RASAL1, IFNGR2, GTF2I, GFM1, HDGF, CPOX, CD93, DNAL1, VSIG4, HNRNPA1, PIK3R4, MMP11, NDUFA9,
COLEC11, ACSL3, AHCYL1, UTY, FOXP2, ERP44, ETFA, CASP6, GABBR2, AKAP7, SLC41A2, EBF2, ANGPTL1, COX10, SLC20A1, LIN28B, PMF1, SERPINB5, HDAC10, PARN, RSPO3, CD177, ACAT1, CROT, EML4,
PTPRU, DYSF, SLC5A5, ANXA4, COQ6, GJB1, PHF12, P2RY14, TBPL1, FZD5, APLP1, RAP2A, LAMA4, PKD2L1, P2RX5, SLC13A2, SLC27A6, GRM2, PFKFB2, BRS3, KCNAB1, MAML1, HSF1, YTHDC1, MAG,
POLR2A, DENND1A, CD248, OXR1, H1-5, LHX1, C1QC, SH3BP5, CALU, ARNT2, GPR37L1, MYH2, NPTXR, DNPEP, EEA1, DHX16, CDO1, PSMB10, HTR7, COL14A1, XRCC6, KCTD15, POLE, POLI, IRX1,
NCR2, PPP1R10, DPEP1, HTR5A, DDX3Y, PRRX1, DBP, ANO6, HCRTR2, MRAP2, CITED4, PLCD1, CDK9, GZMM, BST1, SULT1E1, CLPP, C1QTNF12, TMBIM6, HSD17B2, BOLA3, ASGR1, INVS, DNTTIP2, SLC23A1,
FRMD3, NEK7, ARL15, CARD8, ATRAID, PRODH, NPNT, SMO, SLC16A8, HOXA5, SARM1, KIR3DL3, KDM5C, VAMP2, SARS1, KRT1, RECK, BCAT1, KCNE4, XPNPEP2, SLC4A10, CLEC10A, ICAM4, DPYSL5, S100A7,
WWTR1, COL8A2, TNFRSF18, CCND3, NEBL, RARG, TSSK1B, ACADS, MAPKAP1, NEDD9, UCN3, SUMO2, MARS2, CTBP1, MAP3K13, CCL28, CD207, ACOT2, PPM1K, CCL16, F2RL1, COMMD3-BMI1, MYL6, CUL5, SERPINI2,
IL13RA2, AGO1, SLC25A3, IMPDH2, IL15RA, ATP5F1B, EMILIN1, TMEM70, CRTC2, ACOT1, FEN1, CLIC5, GBE1, BMI1, WWP2, SRRT, MAP3K11, PCYT1A, EVPL, ATG101, TNFSF13, OLIG2, DOT1L, NR1D2, MEIS1,
NCOA3, PDP1, RORB, CES2, APH1A, MPC1, MAGED1, TIAM1, RBM15, RPSA, CLDN11, GRK3, COBLL1, LAIR2, ACSM3, SMOC1, REG3G, SLC1A1, PCSK2, COX5B, EPHA4, NODAL, S100A11, PMVK, SSTR1,
DACH1, IQGAP1, PRDM1, JCHAIN, BBS12, ZMPSTE24, IFT88, UBE3A, MORC3, FZD1, TFR2, MCOLN1, SOX5, MSX1, GPR32, FOXJ1, TNFRSF14, FMO1, OBSCN, SP9, SIN3A, PLCB2, SEMA3C, TBCE, QDPR,
CHD7, SENP1, RRAS, TAS2R38, LAMA2, ESS2, ELOC, RFFL, PDCD10, FZD2, FOXF2, DKK4, NRXN1, TRAF3IP2, ATG9B, TRHR, LGMN, CH25H, WNT5B, WRN, KCNE3, ELP1, SDCCAG8, KLRG1, MBOAT4,
FITM2, PIKFYVE, CD151, ST14, IFI6, RGL3, PAX4, ACTG2, PDILT, TAS1R1, CAVIN2, RPS21, C5AR2, SLC8A2, SLC37A4, ZSWIM2, C1QTNF6, WDR12, CLEC4C, MAT2A, ZFP36, MUTYH, TAB2, HCAR1, CSAD,
ALOX15B, SDC3, TNNI1, HOMER1, NR0B1, RSPO1, SFTPA2, STING1, CERS5, CLIC6, GNA14, BANK1, FBXO8, CIITA, GAS1, NEDD8, CAMK2B, STEAP3, DAB2IP, SLC25A44, LAMC1, PDE4C, PFKP, TK2, NBEAL1,
ETV2, RABEP2, OAT, HAGH, ERF, SLC19A1, KLHL31, MYPN, NFIA, QPRT, MIOX, RBFOX2, FAM107B, ITGA3, CPM, SCN3A, SEPSECS, HOXA9, CD5L, STOX2, RLN3, PRMT5, ROBO1, SEMA4D, ATP5IF1,
DEFA1, SNAP23, AIMP1, CCL3L1, MVK, CD48, FERMT2, CLEC4E, SKP1, CRK, LGALS7B, ZC3H12A, MAML2, DISC1, PPP1R12B, GSTM3, SLC25A4, MTFP1, PLA2G6, ADH4, PDCD6IP, PLA2G5, SLC25A37, EWSR1, CLCF1,
EFS, PTK6, CAAP1, MED12, GFRA1, DEFB103A, SPTAN1, CTSZ, SNED1, SLC6A13, KCNK17, MICU2, SPINT2, SDC2, CACNB1, MAPK8IP1, GLYAT, CAPNS1, SPARCL1, AMACR, LGALS7, CDC73, INSL4, MANF, SPART,
KCNJ12, BIRC2, CENPV, DRD5, ACKR4, ANXA7, GPR4, SCN7A, C1QBP, TEAD3, CERS1, CSPG4, PPP1R1B, PGAM5, REG3A, DPP10, TWSG1, ANO2, SLC11A1, APOL2, CREB5, LOC102723996, LRP1B, SLC25A5, DLX5,
HPSE2, MECOM, KMO, SPON2, CLCN1, BCO1, CARD9, DPYSL2, MMP23B, MATK, CGNL1, METAP2, TP53BP1, GABPB1, MTHFD1L, CA8, GLI3, ALDOB, RIPK2, LRP4, IL17D, SPINT1, SGK3, SLC6A8, NNAT,
UCMA, TOMM70, LMOD1, CYP46A1, SLC27A5, GALP, ACAT2, UBE2I, TCL1A, RXFP3, CUX1, MAP4K4, STX2, GAS2, NECTIN2, CLTCL1, EXOSC4, TRPM1, TERF2, STX4, PRKAB2, PARP2, HEYL, YY1AP1, CERK,
IGF2BP1, KDM5B, SMN1, SLC5A9, YTHDF3, CD200R1, MAP3K15, SHOX, CGN, KCNH1, GIT1, CD3D, DSG3, PRELP, WEE1, HDC, IFIT2, FGFRL1, SERPINB10, PFKFB1, MMP26, GLUD1, GGCT, AASS, TBC1D1,
CLDN14, HARS1, HSD17B6, DHX9, IFI44L, LSM2, POU4F1, HSPA1L, SLC27A3, MMP19, PLP1, SHC2, TNFRSF17, KLF1, KDM5D, ETV5, CELA1, NECTIN1, STS, PAM, MGST1, EXOSC1, PPL, RNASEL, RTEL1,
FABP7, PALB2, SIK3, ZFYVE9, PTPRJ, EID1, ADGRL4, TCF7, RBP1, MS4A6A, PRKAB1, KCNB2, PDE6B, SOX4, SUCLG1, CGB3, DYNC1I2, BRD3, GABARAP, DNM3, IL12RB1, TLE1, CHRNA5, HNRNPK, NLRP2,
HOXB7, STRN, FSCN1, NKG7, FOXL1, DPP7, CCM2, MSLN, CYP3A43, SCAI, TMPRSS11A, UQCRC1, SAT1, SLC9A4, IL36R, SP100, AGBL2, TBX15, TINF2, RRAD, TECR, REST, OTC, KRT14, ZNF831,
MT1A, CELF1, NDUFS4, DHCR24, CCR8, VGF, SCN3B, VAMP8, RPE65, CSRP2, PRKCQ, GABBR1, MUC4, FLCN, MICB, COXFA4, BTG2, YWHAE, LIMS1, TUBB1, GGPS1, CLPS, PARL, COL12A1, CYP4B1,
MYL1, CSNK1D, TUBB2A, ASZ1, EPHA3, CYC1, THBS3, USP8, BABAM2, BCL2L2, EHF, FLVCR2, ANXA6, TAT, WDR5, ACSM1, TPM4, VPS11, TXK, SPNS2, HAS3, PIBF1, SSTR3, RPS4Y1, HHIP,
NMNAT1, TRIM45, CAMK1, IFNLR1, LTB, ETHE1, SLC17A4, ADAM15, AK1, AKAP12, SKIL, LIAS, NUP155, PSAP, SCO2, LACC1, TMOD4, LOC112694756, ITCH, ZNF143, COL11A1, SIGLEC5, GAN, ADGRL3, ARHGAP35,
INSM2, TMOD3, FAIM2, IFI44, SMARCB1, ASPN, GPR135, ART1, YWHAG, HVCN1, PGM1, LOXL3, CIRBP, DBT, ACKR5, ARRDC3, BMP8A, LGALS16, NR5A2, MAP3K12, PIK3R5, CDH6, GDF6, RREB1, APOF,
GPR42, YEATS4, GSTM5, BTC, RUBCN, ERG, CGB8, ULK2, SPEG, AKR1C2, GNAI2, KCNG3, KCNG4, MEOX1, WWP1, NEK8, PLOD2, RAD1, CAMK2N2, SRA1, ETV7, SLC25A11, DUSP9, ENO3, CSHL1,
TSPAN16, RPGRIP1L, CREB3, RNASE1, SASH1, COPS5, MYOZ1, SLC30A1, NBL1, ATP7B, KLF11, TUBA4A, SLC17A7, SLC13A3, FLOT2, NEUROG3, BET1, PGLYRP1, JARID2, UBAC1, ECM1, CISD1, CBX8, CDH16, GNA15,
KCNK18, CARD14, PANX2, CLDN8, PPM1A, ADGRG6, CASQ1, NKX6-2, STOM, F13B, RGCC, CDC25A, MED1, ADCYAP1R1, STN1, NMBR, GSTA4, ATF6B, BECN2, IL11RA, NAIP, MCTP2, KIF1B, NMU, CYB5R1,
MAZ, PPP2CA, PGK2, HYOU1, LOXL4, GPLD1, ATF5, PGAM1, CYB5R2, NUCB1, AFDN, FBP1, ACOX2, NDUFS2, LAMA5, TUBA1A, CUX2, CASS4, LIMK2, HSD17B10, ALDH1A3, MX2, TMEM100, IRAK2, SMPDL3B,
PRKCG, BEST1, MRPL58, GFER, KCNT2, PFKL, SULF1, PTPN6, BCAT2, PPM1D, SELENON, DAGLB, EMP2, AIFM2, FAM3B, WASL, MARK2, AQP11, ITGB4, CACNA2D2, GPD1, ARF1, BCL10, FBN3, PDP2,
YWHAB, EXT1, HTATIP2, SLC7A7, DGKB, NDUFS3, SELENOK, CYSLTR2, BRDT, AMBRA1, SUZ12, KMT2D, SCARA5, FGFBP1, MACROD2, ITGB8, ADGRA2, NSF, LTB4R2, MARCHF5, CAVIN4, PCNT, SLC7A6, GNMT, ITIH3,
DLD, TCF12, CRBN, GHRHR, NUMBL, FSHB, EGR3, SLC44A4, SLC25A14, CNTN1, MARS1, IL18RAP, AMN, CCNH, CD3G, SLCO3A1, RPS18, TRIM67, YARS2, UBA1, SLC9B1, EXOSC9, PER1, AKR1C1, TNKS,
AMHR2, CHRNA4, MAP3K3, IGF2BP3, PLIN4, GTF2B, ACY1, MAPK6, EPS15, IRX5, GPD1L, DYRK1B, SOX1, VDAC3, GADD45B, CCKBR, MS4A1, SPINK1, H2BC5, ARTN, ASCL1, GRM7, YME1L1, MON2, IRS4,
EARS2, HCFC1, CAVIN3, SLC16A7, ID4, PLB1, ADAMTS12, KCNJ6, ICOSLG, CARM1, KYAT1, DCD, PDHA1, NADSYN1, MST1, WNT8A, ANKK1, LDHAL6B, ST6GAL1, SHOX2, AK4, PBX1, PRLH, ADH1C, EEFSEC,
HYAL2, TSPAN2, NEURL1, SATB2, AARS1, VARS1, GDPD3, KCNJ13, CRISP2, SMARCAL1, SRPX2, PPA2, NCOA2, SLC4A2, TRDMT1, KCNK16, NRXN3, LGALS8, SLC5A12, SLC22A17, HRK, CAND1, LATS2, GAA, NDN,
STARD13, ARID5B, CORT, H2BC4, PFN3, DOCK11, COL21A1, SAMHD1, FER, ICA1L, MAP2K2, MTAP, NCMAP, ATP13A2, GZMK, CRABP1, PFN4, CTCFL, CIB1, CYP4A22, ADAMTS15, AP2M1, CARMIL1, SCARF1, CAMTA1,
TNIP1, COL4A6, RGMA, CTSH, PLXND1, PROKR2, SMOC2, GPR161, RAPGEF1, PFKFB4, RPLP2, DPP8, CYS1, GP5, ENDOU, LY75, PDCD6, BCAS3, FOXG1, P2RX6, LGR4, DNASE1L3, MFSD2B, TDG, RALA,
GRM3, RXRG, LY75-CD302, CYP4F11, CSRP1, E2F3, NDUFC2, RHCG, SEC63, GSDME, TNNT1, CD58, ARHGEF2, SIAE, CSTB, NMB, MDFIC, RALGDS, ASB4, CPA3, ADH1A, CDH3, HOXA11, CPA4, WFDC2,
GSTO2, MBNL1, AKAP9, C9, ILF3, KLK11, SLC44A2, SLC28A2, NUCLEOLIN, GYPB, ATR, SEMA3G, QPCT, PVR, CNN3, MYRF, SLC26A5, MS4A4A, CYB5R5, SLC1A4, FMO2, TICAM1, MFAP2, PACS2, GJA8,
IRF2, NFKBIE, CERS4, NLRC5, PHOSPHO1, PSAT1, SFMBT1, GDA, EDAR, GSTZ1, MYF6, MAFK, NR2F1, FABP6, TUBB3, DECR1, SERPINB7, HIPK2, REM1, RPS6KA5, DCDC2, FDXR, KALRN, TRIM65, TPCN1,
DYNLL1, CAP1, SAMM50, OPRD1, CSDE1, HES1, IGLL5, GPR68, USP18, TCN1, HAS1, HNRNPDL, MCM6, EHD2, RPS3, TEF, GOLGA2, SCN4B, TIA1, MEPE, TIGAR, THRSP, RXFP4, ELAVL3, OASL,
ASAH2, TSHZ1, LRRC8B, WNT2B, JPH1, TGM6, CLCN7, LEFTY2, CNN2, PLEC, YTHDC2, CALCOCO2, TMEM67, MAP2K7, LILRB4, NDUFA10, CXCL17, SPIRE2, NUMB, ATF1, GAK, SNRK, BEST3, ATRN, TANK,
SHMT2, ANGPTL7, TWIST2, TRIM47, SLC16A11, NAB2, NPC2, RGS3, HSPB8, LSS, TRIM24, ANLN, BST2, DIAPH3, KRT17, AZIN2, FBXW2, ICA1, WIPF1, ITGB7, RAB8A, CYB5R4, MUL1, INMT, VARS2,
NUS1, GNB1, COQ9, IL22RA1, SLC26A9, MIER1, GMDS, CCR10, CMYA5, NFYB, FASTK, SALL4, DAPK2, SLC19A2, NR2C2, FOLR3, FABP9, SLC31A1, INS-IGF2, CHRM4, AARS2, DNER, LAMB1, MTUS1, CAPZA1,
SETMAR, TRIM13, SOX7, HTR3B, NOMO1, TALDO1, STARD8, ABCA4, GRHL2, PES1, MYH1, PLD1, CSF2RA, COQ7, ARID3A, IL12RB2, IRF6, NPHP4, SLC9A8, SYT1, ITGB6, COX6C, NEK9, KPNA4, IPO7,
SLC25A18, SERPINB4, FGF12, ATG10, FGL1, FHDC1, PALMD, BAG1, RCC1, ETV6, RAB10, CARD10, HSPBP1, GOPC, ARHGEF28, ADAM8, IL21R, PAQR7, EPHX3, SLC60A2, WWOX, CTNNA1, TNRC6A, TMTC1, SELENOT,
PLAC8, CCL4L2, ACADSB, ECH1, CSNK1A1, GDPD1, AK2, TOX, GPR31, NAALADL1, UBB, HAND1, ITIH1, PLXNA2, THSD1, PDLIM1, CELA3B, ZIC1, REG1A, MS4A2, NAT10, PDE7B, AADAT, SEMA7A, KCNJ15,
PROM2, DDX53, STC2, FOXL2, TRIM31, SLC13A1, SLC24A5, AFF1, ZFY, ISM1, ERCC3, P4HTM, WWC1, MYOT, TTC4, HYAL1, JRK, CXADR, SRGN, MUC16, NRXN2, UVRAG, BPGM, EFNB3, ELOB,
GRIN3A, UNC13D, ME1, FCER2, KLK6, LY6E, GABRB3, MYO1B, MDM4, BUB1B, KMT2C, PAK4, CUL7, RASGRP1, TMBIM4, DIAPH1, CD53, SYNE2, RUVBL1, TACSTD2, PCDH12, JMJD1C, STK4, SPAM1, NPHP3,
VPS4A, PRH2, CARS2, SAE1, ETV4, ADAM33, CDK7, SEMA3E, LAMA1, KLF7, LPAR6, EPX, TPK1, RHBDF2, TNS1, GUCY2F, GSTM4, ST13, NDUFA5, FZD8, OSMR, SMDT1, ETFB, CENPS, IL17B,
GSTA2, ADCY7, SUFU, UBD, ENSA, NRTN, PSMA6, IL27RA, VASN, RIN3, UGT8, SPECC1, HOXD13, LARS2, DNAJC3, LRRC8C, AIFM1, HSD17B4, IFNE, DZIP1L, NFE2L3, NDUFS1, TUBA1B, PRMT2, EPN2,
PMS1, QRSL1, CRIP2, ARSD, CRISP3, CCNB2, LDHAL6A, MAGT1, FCER1A, ABL2, GPR19, MCF2, TMPO, HERPUD1, TCL1B, ZRANB3, SPDL1, NELFE, PRDM2, MZF1, NEU1, BID, CYP2S1, RAB38, NKX6-1,
SH2D1B, SLC14A1, TNS2, TNNT3, BLNK, MAN2C1, TWNK, RASA4, ERH, MAPK4, PSIP1, CYLD, SNX1, CELF4, TUBA3D, HAP1, HOXA3, STAMBP, SLC51A, PKN2, CD2BP2, ARHGAP31, RHOQ, STX17, ZFYVE1,
SEC61A1, GPC4, EEF1A2, CDH23, VTCN1, SUMO4, TOPBP1, MAT1A, DOCK4, ANOS1, HEPH, KAT5, ADGRE2, ZIC4, GZMH, AEBP1, GLRX5, AMFR, SLITRK1, NELFA, WASF1, DMP1, NOCT, NCOA6, RESP18,
NBR1, LGR6, USP7, DOCK7, CLC, GRIK2, LRRC8E, GPR37, HNRNPD, SPIRE1, CEBPG, TFDP3, CCNC, GRPR, SLC5A4, SLC9A9, ZNF609, PLPP2, MESP1, SLC6A11, ACTR2, PLAG1, PCDH7, GABRA1, TUBB4B,
OR2AG1, BTN1A1, NFE2L1, TXNRD3, ATP5F1D, TPSAB1, FCHSD2, KLF3, TMPRSS15, PLEKHA6, LAT, G0S2, ZP4, POLRMT, CTHRC1, COL13A1, SERPINB9, DAGLA, EHMT1, MYLK2, RGS14, TRAF5, SLC4A9, FIGN, FMO4,
H1-2, MMAB, IZUMO1R, NMRK2, LYPLA1, VAMP3, DDB1, CILP2, NDUFAB1, PRR5, BCAN, QSOX1, AGPAT1, STEAP4, SLC39A1, MYOM1, HGS, MUC6, RTL1, GM2A, USP2, BBOX1, GNG2, CCDC80, PML,
CD14, LRRC8D, VIRMA, PIN4, HRH4, MPHOSPH9, AICDA, IDUA, FGD6, ZNF436, UNG, RTKN, MYH4, NOP53, SLC9C1, EDEM1, MVD, H2BC1, DEFA4, ATP8B1, GLIS2, SAV1, PIM3, ZNF410, CELSR1,
PIAS1, GPD2, ZNF569, SPX, INHBC, IFT140, SETDB1, ABCB6, GNB5, MPPE1, NDST1, MGAM2, MED20, GDF10, DLC1, ANO4, TMOD1, ADCY4, CGB1, XYLT1, GJD2, APOLD1, ACER2, ZUP1, ACOD1,
RPAIN, MAEA, GPRC5B, CHRNB4, NAV1, GLP2R, GPR132, SPRY2, CKAP4, KRT10, DUT, ADAM28, CBY1, CDA, PYDC1, RPL30, ELF3, SEMA3F, NUPR1, MAFG, PRSS23, SMS, ZNF501, BCL11B, SYNM,
RASIP1, PLIN3, DARS2, IARS1, FBXL3, GUCY2D, LMAN2, SLC5A6, ENPP3, GNAT3, PLSCR4, DUSP10, BLOC1S1, FANCB, PSMD9, SESN1, DBI, GPR78, KDM4A, PCCA, PELI1, RAD50, CHDH, SIM2, FYB1,
CRIM1, DNAJC5, ARC, TUBA1C, FAM20C, FOXH1, PADI2, RAB3A, TMEM119, KCND1, CCNDBP1, UHRF1, CACNA2D3, MADCAM1, CACNB3, VANGL2, ERRFI1, H2BC14, WDR11, SLC25A27, C19orf33, ARHGEF3, PAPOLG, TXLNA, PLCB4,
IDS, KDM4B, SH2D2A, GPAT3, SLC35F1, CRKL, BPI, BLVRB, HLX, MSMO1, MYOF, CDKN2C, CPA1, DKC1, BCKDK, UROD, TBX19, ABCB5, ABCB8, SIAH1, ZNF763, FLI1, E2F2, GYG1, RPS9,
NFIC, TSBP1, AAAS, FSD2, NPSR1, KCNC4, PCBP1, TUBB6, EGFL6, H2BC17, ITGA7, RAN, AP2B1, ARL6IP5, TNMD, WARS2, IDNK, SENP3, SLC30A7, PCOLCE, DDX3X, DUSP4, CAPZA2, ZNF629, NDUFB6,
PAPOLB, UNC93B1, DAND5, PIK3R3, MMADHC, ZNF44, CD160, ATP6V1B1, PIM2, PDSS1, CPXM2, XIRP1, RPS20, AKR1B10, ZP3, BACH2, MPRIP, PAPOLA, PARVA, MARCHF8, LRAT, LHX8, SLC13A5, RFX1, PCTP,
JAM2, KCNU1, ESX1, SLC5A7, PACC1, MCOLN3, ATP6AP1, HAPLN1, MRPL38, WNT16, CNNM4, PSMA3, MMP17, BRAP, TOR1B, CCDC141, ARID2, ARHGAP1, SLC9A5, SEPTIN4, GOLGB1, C8A, SMOX, PARVB, AGMO,
MAP3K8, ADCY2, CRISPLD2, NAA25, GSAP, FZD6, GPR17, CENPF, ITIH2, NUDT15, HMGCL, KCP, ANTXR2, KLF13, BAZ2B, ASIC4, METAP1, SLC25A6, G3BP1, SLC32A1, ATIC, NMNAT2, LMO2, PDZD11, WDR36,
GPR84, H2BC12, GPKOW, RAB7A, OGFOD1, NPIPA1, BACH1, EIF4A1, GRHPR, ALDH9A1, LPCAT1, RAB27B, RIC8B, LZTR1, SLC19A3, DHRS9, PLEKHM1, FPR3, TMEM38A, JDP2, E2F4, POLR2D, PDK3, ALDH3A1, DNAJA1,
GRIN2C, WIPI1, HEBP2, PACSIN2, SATB1, H2BC15, PHLPP1, HTR1E, TK1, RBP3, KCNIP4, TAL1, BHLHE22, LCLAT1, FRMD6, RAB35, RPS29, AMIGO1, CDS1, ST3GAL4, H2BC13, PRH1, GRIA4, CPA2, AGGF1,
DMTN, TRIM28, SLC43A2, SMARCD3, PABPC1, H2BC3, MTM1, CREG1, HGFAC, DUOXA1, ALLC, GNB2, QKI, H2BC11, H2BC18, APEH, ZCCHC14, CTBP2, GPR15, SMAD1, SLC7A3, CARD11, LMBRD1, TIMELESS, SCG3,
MARCO, SETBP1, USP9Y, CLIC3, OCRL, TM9SF3, NONO, COX17, METTL4, SLC52A2, NAGA, SRR, STATH, TUBA8, GRIN2D, ATG9A, MS4A4E, FOXE3, KHDC3L, MIP, PPA1, NT5C1A, SLC31A2, RPL7, PBK,
GALNT15, TUBAL3, TSPAN8, PLA2G2D, HNRNPU, RHOT1, FZD7, BTLA, MAGEA3, TMEM38B, SOAT2, ZNF331, NUP210, GRIK4, GYS2, CUL4B, KHDRBS1, COX6B1, PSMB6, DCXR, NLGN1, SULF2, MXD1, CCT4, PPP1R9B,
MYBPHL, CD244, GGH, SP8, CIART, BATF

Set: Hypertension
Persistently high systemic arterial BLOOD PRESSURE. Based on multiple readings (BLOOD PRESSURE DETERMINATION), hypertension is currently defined as when SYSTOLIC PRESSURE is consistently greater than 140 mm Hg or when DIASTOLIC PRESSURE is consistently 90 mm Hg or more. (Experimental Factor Ontology, EFO_0000537)
